Organism: Xenopus tropicalis
Source: Alliance of Genome Resources disease annotations
Evidence codes: IEA electronic annotation

Associated genes (1):
- gad1 (glutamate decarboxylase 1): implicated via orthology, IEA based on GAD1 (Hsa)

Disease: developmental and epileptic encephalopathy 89
A developmental and epileptic encephalopathy characterized by onset in the first days or months of life of seizures, profound global developmental delay with impaired intellectual development, absent speech, axial hypotonia, and spastic quadriparesis that has material basis in homozygous or compound heterozygous mutation in the GAD1 gene on chromosome 2q31.1.
Identifier: DOID:0112223
Synonyms: DEE89; early infantile epileptic encephalopathy 89
Parent terms: is a early infantile epileptic encephalopathy; is a autosomal recessive disease; is a developmental and epileptic encephalopathy
